Short stature mental retardation eye anomalies
Homo sapiens, Enrichr library Rare Diseases GeneRIF ARCHS4 Predictions

Set type: genes associated with a disease
Resource: https://www.ncbi.nlm.nih.gov/gene/about-generif

Genes (200):
AC004945.1, ACIN1, AHCTF1, AHNAK, AKAP13, ANKRD17, AREL1, ARHGAP11A, ARHGAP11B, ARHGAP19, ASPM, ASXL1, ATAD2, ATM, ATP11B, BAZ1B, BCL2, BIRC6, BLTP1, BLTP2, BTAF1, BUB1B, CCDC14, CCDC88C, CCNF,
CDK2, CENPC, CEP192, CEP350, CEP85, CHD4, CIP2A, CKAP2L, CKAP5, CMTR1, CNOT1, CPSF7, CTD-2575K13.6, DDI2, DDX17, DDX42, DIAPH1, DIDO1, DOCK11, DOCK2, E2F2, E2F8, ECT2, EIF3A, EIF4B,
EP300, EP400, EPB41, ERBIN, ESYT2, EXO1, FANCI, FAR1, GNA13, HECTD1, HELZ, HERC1, HNRNPU, HNRNPUL1, HP1BP3, HUWE1, ICE1, ILF3, INCENP, ITPR2, KAT6A, KDM2A, KDM3B, KIF11, KIF14,
KIF15, KIF23, KIF24, KIF2C, KIF4A, KIFC1, LIG1, LMNB1, LNPEP, LRBA, LRRC37A4P, MACF1, MAP3K1, MARF1, MBNL1, MCM3AP, MED13, MED13L, MGA, MKI67, MYCBP2, NCAPD2, NCAPD3, NCAPG, NCAPG2,
NEMP1, NIN, NIPBL, NR2C2, NSD1, NSD2, NUFIP2, NUMA1, NUP153, NUP205, NUP210, NUP50, NUP98, NUSAP1, OGT, PARP4, PCM1, PCNT, PDS5A, PLCG2, PLK4, POLA1, PPP4R3A, PPP6R3, PRC1,
PRKDC, PRP4K, PRPF8, PTAR1, RACGAP1, RAD21, RALGAPB, RANBP2, RBM12, RBM15, RBM33, RIF1, RNF169, RNF213, RP11-488L18.4, RRM2, SCAF8, SCML2P2, SETDB1, SF1, SF3B1, SFPQ, SLC9A8, SMC1A, SMC2,
SMC4, SMCHD1, SMG1, SNRNP200, SP1, SP3, SPAG5, SPG11, SRCAP, SRRM2, STRN, SUPT6H, SUZ12, SYNE2, TAF1, TASOR, TASOR2, TCF19, TCF20, TLN1, TMPO, TOP2A, TOPBP1, TPR, TPX2,
TRAPPC10, TRIP12, TRRAP, UBR4, UBR5, UBTF, UGGT1, USP24, USP34, USP7, UTRN, VPS13C, VPS13D, WAPL, WASH5P, WDR26, WNK1, XPO1, XPOT, YLPM1, ZC3H11A, ZFP91, ZNF367, ZNF592, ZNF609
